Organism: Schizosaccharomyces pombe
Source: PomBase single-locus phenotype annotations

Genes whose perturbation gives this phenotype (1):
- cdc20 (DNA polymerase epsilon catalytic subunit Cdc20): cdc20-ct1 (amino_acid_mutation, Not assayed or wild type, Chromatin immunoprecipitation experiment) PMID:22718908

Phenotype: decreased CMG complex progression from replication origin
A cellular process phenotype observed in the vegetative growth phase of the life cycle in which the CMG complex moves away from replication origins to a lesser extent than normal.
Identifier: FYPO:0006731
Synonyms: decreased CMG complex translocation from replication origin; decreased replicative helicase progression from replication origin; reduced CMG complex progression from replication origin
Parent terms: is a abnormal mitotic DNA replication elongation
